# carbohydrate derivative catabolic process

Organism: Homo sapiens
Source: Harmonizome dataset GO Biological Process Annotations 2023
Set type: biological process
Association: gene-biological process associations from curated gene annotations
Measurement: association by literature curation

The chemical reactions and pathways resulting in the breakdown of carbohydrate derivative. (Gene Ontology, GO_1901136)

Genes (18):
- AOAH (acyloxyacyl hydrolase)
- BPGM (bisphosphoglycerate mutase)
- DERA (deoxyribose-phosphate aldolase)
- FBXO17 (F-box protein 17)
- FBXO2 (F-box protein 2)
- FBXO27 (F-box protein 27)
- FBXO44 (F-box protein 44)
- FBXO6 (F-box protein 6)
- FUCA1 (alpha-L-fucosidase 1)
- MANBA (mannosidase beta)
- NAGA (alpha-N-acetylgalactosaminidase)
- NCCRP1 (NCCRP1, F-box associated domain containing)
- NEU2 (neuraminidase 2)
- NEU4 (neuraminidase 4)
- NGLY1 (N-glycanase 1)
- OGA (O-GlcNAcase)
- SAMHD1 (SAM and HD domain containing deoxynucleoside triphosphate triphosphohydrolase 1)
- STT3B (STT3 oligosaccharyltransferase complex catalytic subunit B)

Link: http://amigo.geneontology.org/amigo/term/GO_1901136
